# Aorta

Organism: Homo sapiens
Source: Enrichr library PhenGenI Association 2021
Set type: genes mapped to variants associated with a trait
Resource: https://www.ncbi.nlm.nih.gov/gap/phegeni

Genes (92):
- EBLN1 (endogenous Bornavirus like nucleoprotein 1)
- HLX (H2.0 like homeobox)
- LINC01182 (long independently transcribed non-coding RNA 1182)
- LINC00924 (long independently transcribed non-coding RNA 924)
- LINC00536 (long independently transcribed non-coding RNA 536)
- ZFPM2 (zinc finger protein, FOG family member 2)
- PLPPR4 (phospholipid phosphatase related 4)
- LOC101927460
- KCTD7 (potassium channel tetramerization domain containing 7)
- RALYL (RALY RNA binding protein like)
- CNTN1 (contactin 1)
- MIR4458 (microRNA 4458)
- MACROD2 (mono-ADP ribosylhydrolase 2)
- NRAD1 (non-coding RNA in the aldehyde dehydrogenase 1A pathway)
- TENM3 (teneurin transmembrane protein 3)
- FAF2P1 (Fas associated factor family member 2 pseudogene 1)
- LOXL1 (lysyl oxidase like 1)
- GALC (galactosylceramidase)
- SLC10A1 (solute carrier family 10 member 1)
- NR2F2-AS1 (NR2F2 antisense RNA 1)
- PSME2P6 (proteasome activator subunit 2 pseudogene 6)
- BARHL2 (BarH like homeobox 2)
- GRPEL2P1 (GRPEL2 pseudogene 1)
- COL11A1 (collagen type XI alpha 1 chain)
- GAPDHP56 (glyceraldehyde 3 phosphate dehydrogenase pseudogene 56)
- SKP1P1 (SKP1 pseudogene 1)
- MAGOHB (mago homolog B, exon junction complex subunit)
- LINC01085 (long independently transcribed non-coding RNA 1085)
- RPL35P5 (ribosomal protein L35 pseudogene 5)
- SUMO1P5 (SUMO1 pseudogene 5)
- MAGEF1 (MAGE family member F1)
- PALMD (palmdelphin)
- FLRT2 (fibronectin leucine rich transmembrane protein 2)
- CAAP1 (caspase activity and apoptosis inhibitor 1)
- C1QBPP1 (complement C1q binding protein pseudogene 1)
- PLCH1 (phospholipase C eta 1)
- SRIP1 (sorcin pseudogene 1)
- PPFIA2 (PPFI scaffold protein A2)
- MAGI2 (membrane associated guanylate kinase, WW and PDZ domain containing 2)
- SHOC1 (shortage in chiasmata 1)
- LOC727993
- WDFY4 (WDFY family member 4)
- TRIM60P13 (tripartite motif containing 60 pseudogene 13)
- SMG6 (SMG6 nonsense mediated mRNA decay factor)
- EPHB3 (EPH receptor B3)
- GNA12 (G protein subunit alpha 12)
- DNAJA1P5 (DnaJ heat shock protein family (Hsp40) member A1 pseudogene 5)
- RNA5SP94 (RNA, 5S ribosomal pseudogene 94)
- MIR4432 (microRNA 4432)
- LINC02817 (long independently transcribed non-coding RNA 2817)
- NME1P1 (NME/NM23 nucleoside diphosphate kinase 1 pseudogene 1)
- NRG3 (neuregulin 3)
- THSD7A (thrombospondin type 1 domain containing 7A)
- EIF3H (eukaryotic translation initiation factor 3 subunit H)
- GLRA3 (glycine receptor alpha 3)
- SMIM2-AS1 (SMIM2 antisense RNA 1)
- SEMA5A (semaphorin 5A)
- RPL7AP28 (ribosomal protein L7a pseudogene 28)
- ELK1P1 (ELK1 pseudogene 1)
- RBM48P1 (RNA binding motif protein 48 pseudogene 1)
- CPEB2 (cytoplasmic polyadenylation element binding protein 2)
- AUTS2 (activator of transcription and developmental regulator AUTS2)
- MARCHF1 (membrane associated ring-CH-type finger 1)
- FHIT (fragile histidine triad diadenosine triphosphatase)
- GARIN3P1 (GARIN3 pseudogene 1)
- HMCN1 (hemicentin 1)
- RNA5SP231 (RNA, 5S ribosomal pseudogene 231)
- FDPSP6 (farnesyl diphosphate synthase pseudogene 6)
- GAPDHP28 (glyceraldehyde 3 phosphate dehydrogenase pseudogene 28)
- ARHGAP24 (Rho GTPase activating protein 24)
- MIR6074 (microRNA 6074)
- NAB1 (NGFI-A binding protein 1)
- MPRIP (myosin phosphatase Rho interacting protein)
- RAMP3 (receptor activity modifying protein 3)
- ZNF326 (zinc finger protein 326)
- MTHFD1L (methylenetetrahydrofolate dehydrogenase (NADP+ dependent) 1 like)
- LINC00424 (long independently transcribed non-coding RNA 424)
- QKI (QKI, KH domain containing RNA binding)
- INTU (inturned planar cell polarity protein)
- STEAP2-AS1 (STEAP2 antisense RNA 1)
- LOC100506393
- GOT2 (glutamic-oxaloacetic transaminase 2)
- HMGA2 (high mobility group AT-hook 2)
- CHD9 (chromodomain helicase DNA binding protein 9)
- CASC16 (cancer susceptibility 16)
- C1QTNF7 (C1q and TNF related 7)
- PRDM6 (PR/SET domain 6)
- PCDH9 (protocadherin 9)
- MAOB (monoamine oxidase B)
- CRCP (CGRP receptor component)
- MIR548AG1 (microRNA 548ag-1)
- TEX47 (testis expressed 47)
